Organism: Mus musculus
Source: Mouse Genome Informatics, Mammalian Phenotype annotations of single-gene genotypes

Genes whose perturbation gives this phenotype (2):
- Nfkbiz (nuclear factor of kappa light polypeptide gene enhancer in B cells inhibitor, zeta): Nfkbiz<tm1Aki>/Nfkbiz<tm1Aki> PMID:23453632
- Thbs1 (thrombospondin 1): Thbs1<tm1Hyn>/Thbs1<tm1Hyn> PMID:19700744

Phenotype: increased lacrimal gland apoptosis
increase in the number of cells of the lacrimal gland undergoing programmed cell death
Identifier: MP:0013452
Synonyms: increased lachrymal gland apoptosis
Parent terms: is a abnormal lacrimal gland physiology; is a increased apoptosis
